PC(14:0/24:1(15Z))
Homo sapiens, Harmonizome dataset HMDB Metabolites of Enzymes

Link: http://www.hmdb.ca/metabolites/HMDB07894
Set type: metabolite
Association: protein-metabolite associations by manual literature curation
Measurement: association by literature curation

Genes (77):
ABCB4, APOA5, ARFGAP1, ATP10A, ATP10B, ATP10D, ATP11A, ATP11B, ATP11C, ATP8A1, ATP8A2, ATP8B1, ATP8B2, ATP8B3, ATP8B4, ATP9A, BDH1, CEPT1, CHKA, CHPT1, CLC, LCAT, LPCAT1, LPCAT2, LPCAT3,
LRAT, LYPLA1, LYPLA2, MOGAT2, PCTP, PCYT1A, PCYT1B, PEBP1, PEBP4, PEMT, PITPNA, PITPNB, PITPNM1, PITPNM2, PITPNM3, PLA2G10, PLA2G12A, PLA2G12B, PLA2G15, PLA2G1B, PLA2G2A, PLA2G2C, PLA2G2D, PLA2G2E, PLA2G2F,
PLA2G3, PLA2G4A, PLA2G4B, PLA2G4C, PLA2G4D, PLA2G4E, PLA2G4F, PLA2G5, PLA2G6, PLB1, PLCD3, PLD1, PLD2, PLD3, PLD4, PLD6, PLSCR1, PLSCR2, PLSCR3, PLSCR4, PLSCR5, PLTP, PNPLA6, PTDSS1, SCGB1A1,
SGMS1, SGMS2
